regulation of behavioral fear response (GO:2000822)
Homo sapiens, miEAA, GO Annotations indirect mature

microRNAs (3):
- hsa-miR-1908-5p
- hsa-miR-199a-3p
- hsa-miR-199a-5p
